Organism: Caenorhabditis elegans
Source: WormBase phenotype annotations

Genes whose perturbation gives this phenotype (52):
- ace-1 (Acetylcholinesterase 1): (allele) WBPaper00000514
- ace-2 (Carboxylic ester hydrolase): (allele) WBPaper00003620
- apy-1 (Apyrase apy-1): (RNAi) WBPaper00031456
- asps-1 (TUG ubiquitin-like domain-containing protein): (allele) WBPaper00040582
- atgl-1 (PNPLA domain-containing protein;Patatin-like phospholipase domain-containing protein atgl-1): (RNAi) WBPaper00041478
- C24G6.8 (putative peptidyl-tRNA hydrolase 2): (RNAi) WBPaper00053708
- C30F12.2 (ATPase N2B): (allele) WBPaper00055419
- C35D10.17 (COX assembly mitochondrial protein 2 homolog): (RNAi) WBPaper00036054
- cdc-48.3 (ATPase family protein 2 homolog): (RNAi) WBPaper00032264
- cha-1 (Choline O-acetyltransferase): (allele) WB:WBVar00095135
- ckr-2 (G-protein coupled receptors family 1 profile domain-containing protein): (allele) WBPaper00031602
- cox-4 (Cytochrome c oxidase subunit 4): (RNAi) WBPaper00032427
- cox-5A (Cytochrome c oxidase subunit 5A, mitochondrial): (RNAi) WBPaper00032427
- cox-5B (COX5B-domain-containing protein): (RNAi) WBPaper00053708
- ctl-1 (Catalase-2): (allele) WBPaper00041478
- ctl-2 (Peroxisomal catalase 1): (allele) WBPaper00041478
- ctl-3 (Catalase): (allele) WBPaper00041478
- daf-16 (Forkhead box protein O): (RNAi) WBPaper00034717
- daf-18 (Phosphatidylinositol 3,4,5-trisphosphate 3-phosphatase and dual-specificity protein phosphatase daf-18): (allele) WBPaper00035407
- dpy-17 (Cuticle collagen dpy-17): (allele) WBPaper00042218
- eat-6 (Sodium/potassium-transporting ATPase subunit alpha): (allele) WBPaper00003150
- F26E4.14 (ncRNA): (RNAi) WBPaper00053708
- F56A4.3 (GST N-terminal domain-containing protein): (RNAi) WBPaper00028883; (RNAi) WBPaper00031473
- ftt-2 (14-3-3 domain-containing protein;14-3-3-like protein 2): (RNAi) WBPaper00034717
- ges-1 (Gut esterase 1): (allele) WB:WBVar01473888
- gspd-1 (Glucose-6-phosphate 1-dehydrogenase): (RNAi) WBPaper00042351
- gst-10 (Glutathione S-transferase P 10;glutathione transferase): (RNAi) WBPaper00028883; (RNAi) WBPaper00031473
- gst-24 (glutathione transferase): (RNAi) WBPaper00028883
- gst-5 (glutathione transferase;putative glutathione S-transferase 5): (RNAi) WBPaper00028883
- gst-6 (putative glutathione S-transferase 6): (RNAi) WBPaper00028883
- gst-8 (putative glutathione S-transferase 8): (RNAi) WBPaper00028883
- gus-1: (allele) WB:WBVar00000408
- kgb-1 (GLH-binding kinase 1): (allele) WBPaper00046151
- lipl-4 (Lipase lipl-4): (allele) WBPaper00046225
- M117.3 (14-3-3 domain-containing protein): (RNAi) WBPaper00034717
- mtm-1 (Phosphatidylinositol-3,5-bisphosphate 3-phosphatase mtm-1): (allele) WBPaper00038317; (RNAi) WBPaper00038317
- mtm-3 (Phosphatidylinositol-3,5-bisphosphate 3-phosphatase MTMR3): (RNAi) WBPaper00031664
- nuc-1 (Deoxyribonuclease-2): (allele) WB:WBVar00143968; (RNAi) WBPaper00004241
- odc-1 (Ornithine decarboxylase): (allele) WB:WBVar00239131
- par-5 (14-3-3 domain-containing protein;14-3-3-like protein 1): (RNAi) WBPaper00034717
- pcm-1 (Protein-L-isoaspartate O-methyltransferase): (allele) WBPaper00039785
- pho-1 (Intestinal acid phosphatase): (allele) WBPaper00024976
- pmk-1 (Mitogen-activated protein kinase pmk-1): (allele) WBPaper00040454
- polq-1 (DNA polymerase theta): (allele) WBPaper00040191
- pop-1 (Protein pop-1): (RNAi) WBPaper00003331
- sir-2.1 (NAD-dependent protein deacetylase sir-2.1): (RNAi) WBPaper00034717
- trx-2 (Thioredoxin;putative thioredoxin-2): (allele) WBPaper00040582
- uggt-1 (UDP-Glucose Glycoprotein glucosylTransferase): (RNAi) WBPaper00040397
- ung-1 (Uracil-DNA glycosylase): (allele) WBPaper00031934
- Y110A7A.25: (allele) WBPaper00038317
- Y54G11A.22: (allele) WBPaper00041478
- Y54G11A.24: (allele) WBPaper00041478

Further genes annotated to more specific terms (8):
- ace-4 (Carboxylic ester hydrolase)
- K08A8.8 (ncRNA)
- K08A8.4 (ncRNA)
- cks-1 (Cyclin-dependent kinases regulatory subunit)
- lit-1 (Serine/threonine kinase NLK)
- mlk-1 (Mitogen-activated protein kinase kinase kinase mlk-1)
- ace-3 (Carboxylic ester hydrolase)
- mek-1 (Dual specificity mitogen-activated protein kinase kinase mek-1)

Phenotype: enzyme activity reduced
Any variation that results in a decrease in the catalytic activity of an enzyme compared to control. Catalysts are naturally occurring macromolecular substances known as enzymes. Enzymes possess specific binding sites for substrates, and are usually composed wholly or largely of protein (can include an RNA component).
Identifier: WBPhenotype:0000124
Parent terms: is a enzyme activity variant
Child terms with annotated genes: acetylcholinesterase reduced (4); acetylcholinesterase activity variant (4); kinase activity reduced (6)
